telomeric 3' overhang formation (GO:0031860)
Mus musculus, miEAA, GO Annotations indirect mature

microRNAs (2):
mmu-miR-140-5p mmu-miR-3961
